Gene list: PMC7066322-mmc2.xlsx-Sheet1-DEGHDvCTL MAP2 NES- SOX2- Symbols SOX2
Species: Homo sapiens
Database: Enrichr library Rummagene transcription factors
Study: PMC7066322
Set type: gene sets mined from supplementary tables of open-access papers
Resource: https://rummagene.com/

Genes (59):
ACAT2, ARC, ATP5F1E, ATP5F1EP2, ATP5ME, BLCAP, CARHSP1, CHCHD2, CHCHD2P9, COPS9, COX6A1, CRABP1, EBP, ERG28, FOS, GIPC1, H4C1, H4C11, H4C12, H4C13, H4C14, H4C15, H4C16, H4C2, H4C3,
H4C4, H4C5, H4C6, H4C8, H4C9, JUNB, LRRC61, MAP3K13, MSMO1, NAP1L3, NDUFA1, NDUFA3, NNAT, NPAS4, NRGN, NTS, RBCK1, RPL13, RPL38, RPL39, RPS26, RPS26P11, RPS6, RTN1, S100A10,
SCG5, SIX3, SLIRP, SQLE, SURF1, SYT10, TOMM7, UBC, UQCRQ
